# peptidyl-lysine modification (GO:0018205)

Organism: Mus musculus
Source: miEAA, GO Annotations indirect mature

microRNAs (9):
mmu-miR-1b-5p, mmu-miR-15a-5p, mmu-miR-466o-3p, mmu-miR-466c-3p, mmu-miR-466m-3p, mmu-miR-466p-3p, mmu-miR-124-3p, mmu-miR-466f-3p, mmu-miR-466b-3p
